Organism: Homo sapiens
Source: ChEA3 tissue library, lung
Content: genes co-expressed with the factor in samples of this tissue

Co-expressed genes (300):
FBXL4, LCOR, ZNF678, PHF20L1, ZNF782, ZBED6, ZNF407, ATAD2B, BIRC6, TRAPPC9, MBD5, ANKRD36, ERCC6L2, VWA8, NOTCH2NLA, RAB3GAP2, DEPDC5, RGPD8, MKLN1, CHD9, ATRX, CEP350, ATM, USP34, EFCAB13,
VPS13B, USP9X, XRN1, DMXL1, SPICE1, BDP1, CCDC7, ALMS1, CPLANE1, ATR, ZNF460, RIF1, PIKFYVE, NCOR1, SMG1P3, N4BP2, LRBA, ANKRD36B, GNL3L, ZNF451, SETX, ESCO1, BRWD1, VPS13A, SMG1P1,
PSMD10P1, VPS8, MGA, SLMAP, FRYL, RTTN, THOC2, CCDC18, IPO11, SMG1, ALG10B, ZNF236, PDK1, BRWD3, TMPPE, RP11-157K17.5, TET2, INVS, ERCC6, WWOX, VPS13C, WRN, HERC1, MYCBP2, ZNF708,
HELZ, TAS2R30, MON2, GPATCH2L, THADA, MTRNR2L12, MCM9, CEP295, TRIP11, SMG1P2, NF1, USP45, INSYN2A, MBTD1, SCLT1, CEP128, RP11-274B21.1, HNRNPRP1, ATE1, YAF2, RABGAP1L, LRRC37A3, TAS2R18P, MTRNR2L1, WDR44,
LNPEP, TRPM7, RP11-453N18.1, UBR1, SLF1, MTHFD2L, CLMN, OPA1, C4orf17, CLASP1, KMT2C, TUT4, GDAP2, SMAD2, AC023271.1, NBEAL1, BAZ2B, GRB14, ASXL2, CNTLN, RICTOR, RNF43, EPS15L1, TIGD1, SNRPGP18,
STAG1, GCSAML, BLTP1, ZC3H6, ARHGAP11B, RIMKLBP2, RALGAPB, DCLRE1A, ZNF507, KIAA0825, CEP162, CEP44, BPTF, ANKRD28, GCC2, MLH3, POMK, DNAH14, NSD1, MAN1A2, SHPRH, SLC25A51, NIN, SLC35G1, BICD1,
RP11-619A10.1, CR1L, BTAF1, TUT7, DENND4A, SMG1P5, ANKAR, DGKG, USP31, TASOR2, RAPGEF6, ZNF780B, EMSY, SIMC1, CEP290, USP37, TRAPPC3L, LCORL, RBM12B, ZNF417, KIF2A, H2AC6, ITGB3BP, YTHDC2, PCNX1,
SCFD2, ZNF254, METTL25, CCDC91, MAPK6P3, RANBP2, ST3GAL3, ZC3HAV1L, RP11-289A15.1, AC096949.1, RP11-474L11.5, DCP2, MTRNR2L8, ACSBG1, MED13, USF3, TAS2R19, AMN1, MFSD1P1, CH17-258A22.4, ALG10, RP11-420K10.1, GEN1, RP3-370M22.8, ZNF292,
AP5S1, CHM, SECISBP2, RP11-1023L17.1, RAB11FIP1P1, CDK5RAP2, LTN1, SLC60A2, RP11-1264N5.1, POFUT3, TAS2R46, ARMC8, ICE2, GPR52, ANKRD26, UIMC1, RALGAPA1P1, AC159540.14, ZNF594, TOGARAM1, RSF1, CYREN, STXBP4, SPDYE16, ANAPC1,
TRDMT1, SMC6, PRR14L, ANAPC5, KDM5A, RP11-550F7.1, DNM3, SMG1P4, INO80D, RRM2P3, SNX13, MTRF1L, STX17, SENP5, TNKS, GRAP2, LY6G6D, ENTPD5, MDN1, ZNF141, STON2, PXT1, RP11-568G11.4, SRBD1, SRRM1P3,
HMBOX1, TLK1, MTR, ZNF542P, PFN1P2, ACAD10, RAB37, KCP, RBM41, FER, LRRC37A2, AP000705.8, TPP2, WHAMMP2, AAK1, RP11-578F21.1, CBX5P1, METTL21EP, PLEKHA8P1, VPS37A, AC092881.1, METTL22, EDRF1, TBCK, BMP2KL,
CHRNA2, CENPC, ZNF107, ZNF510, LRRC37B, LMBR1, KIAA1586, ZNF346, ASS1P1, H2BC21, DDX11L5, PLA2G12A, CEP192, ZNF441, SSX2IP, DPP8, GP5, PIGN, CHD6, SLFN14, ZNF207, TRBV7-5, GNB5, TBC1D31, SLX4

Transcription factor: ZNF81 (zinc finger protein 81)
